dyrk2
Homo sapiens, Harmonizome dataset GeneRIF Biological Term Annotations

dual-specificity tyrosine-(Y)-phosphorylation regulated kinase 2. DYRK2 belongs to a family of protein kinases whose members are presumed to be involved in cellular growth and/or development. The family is defined by structural similarity of their kinase domains and their capability to autophosphorylate on tyrosine residues. DYRK2 has demonstrated tyrosine autophosphorylation and catalyzed phosphorylation of histones H3 and H2B in vitro. Two isoforms of DYRK2 have been isolated. The predominant isoform, isoform 1, lacks a 5' terminal insert. [provided by RefSeq, Jul 2008] (NCBI Entrez Gene Database, 8445)

Set type: biological term
Association: gene-biological term associations from literature-supported statements describing functions of genes
Measurement: association by literature curation

Genes (13):
- MYC (MYC proto-oncogene, bHLH transcription factor)
- MDM2 (MDM2 proto-oncogene)
- TP53 (tumor protein p53)
- SNAI1 (snail family transcriptional repressor 1)
- NR1I2 (nuclear receptor subfamily 1 group I member 2)
- JUN (Jun proto-oncogene, AP-1 transcription factor subunit)
- TERT (telomerase reverse transcriptase)
- UBR5 (ubiquitin protein ligase E3 component n-recognin 5)
- DCAF1 (DDB1 and CUL4 associated factor 1)
- DYRK2 (dual specificity tyrosine phosphorylation regulated kinase 2)
- DDB1 (damage specific DNA binding protein 1)
- SIAH2 (siah E3 ubiquitin protein ligase 2)
- ATM (ATM serine/threonine kinase)
